GO term: thyrotropin-releasing hormone receptor activity
Species: Gallus gallus
Database: Gene Ontology annotations
Description: Combining with thyrotropin-releasing hormone to initiate a change in cell activity.
Identifier: GO:0004997
Parent terms: is a G protein-coupled receptor activity
Aspect: molecular function
Evidence codes: IBA biological aspect of ancestor; IEA electronic annotation

Genes annotated directly (2):
- LOC428144 (thyrotropin-releasing hormone receptor-like): enables, IEA
- TRHR (thyrotropin releasing hormone receptor): enables, IEA; IBA
